Organism: Homo sapiens
Source: miEAA, miRTarBase mature

microRNAs (62):
hsa-miR-1207-5p hsa-miR-124-3p hsa-miR-1249-5p hsa-miR-1301-3p hsa-miR-1321 hsa-miR-222-3p hsa-miR-3065-5p hsa-miR-3153 hsa-miR-3179 hsa-miR-3202 hsa-miR-34a-5p hsa-miR-3649 hsa-miR-365a-3p hsa-miR-3689d hsa-miR-423-3p hsa-miR-425-3p hsa-miR-4271 hsa-miR-4510 hsa-miR-4668-5p hsa-miR-4716-3p hsa-miR-4722-5p hsa-miR-4725-3p hsa-miR-4734 hsa-miR-4736 hsa-miR-4739
hsa-miR-4747-5p hsa-miR-4753-5p hsa-miR-4756-5p hsa-miR-4763-3p hsa-miR-4779 hsa-miR-484 hsa-miR-505-3p hsa-miR-506-3p hsa-miR-5196-5p hsa-miR-548at-5p hsa-miR-548d-5p hsa-miR-6077 hsa-miR-6127 hsa-miR-6129 hsa-miR-6130 hsa-miR-6133 hsa-miR-6134 hsa-miR-615-3p hsa-miR-625-5p hsa-miR-6733-5p hsa-miR-6739-5p hsa-miR-6752-3p hsa-miR-6757-5p hsa-miR-6780b-5p hsa-miR-6790-3p
hsa-miR-6794-5p hsa-miR-6797-5p hsa-miR-6799-5p hsa-miR-6851-5p hsa-miR-6861-3p hsa-miR-6868-5p hsa-miR-7-5p hsa-miR-7106-3p hsa-miR-7113-3p hsa-miR-7150 hsa-miR-7159-5p hsa-miR-877-3p

microRNA set: HDLBP
